PMC4459818-emmm0007-0788-sd2.xls-Table S1-Table S1 Correlation Of AR And UPR Gene Expression In The TCGA Prostate Cancer Cohort AR
Homo sapiens, Enrichr library Rummagene transcription factors

Study: PMC4459818
Set type: gene sets mined from supplementary tables of open-access papers
Resource: https://rummagene.com/

Genes (39):
- ATF4 (activating transcription factor 4)
- ATF6 (activating transcription factor 6)
- BAX (BCL2 associated X, apoptosis regulator)
- CANX (calnexin)
- CCT7 (chaperonin containing TCP1 subunit 7)
- CEBPB (CCAAT enhancer binding protein beta)
- DDIT3 (DNA damage inducible transcript 3)
- DERL2 (derlin 2)
- DNAJB2 (DnaJ heat shock protein family (Hsp40) member B2)
- DNAJC10 (DnaJ heat shock protein family (Hsp40) member C10)
- DNAJC3 (DnaJ heat shock protein family (Hsp40) member C3)
- DNAJC4 (DnaJ heat shock protein family (Hsp40) member C4)
- EDEM1 (ER degradation enhancing alpha-mannosidase like protein 1)
- EDEM3 (ER degradation enhancing alpha-mannosidase like protein 3)
- EIF2AK3 (eukaryotic translation initiation factor 2 alpha kinase 3)
- ERN1 (endoplasmic reticulum to nucleus signaling 1)
- ERO1A (endoplasmic reticulum oxidoreductase 1 alpha)
- FBXO6 (F-box protein 6)
- HSPA2 (heat shock protein family A (Hsp70) member 2)
- HSPA4 (heat shock protein family A (Hsp70) member 4)
- HTRA2 (HtrA serine peptidase 2)
- MAPK8 (mitogen-activated protein kinase 8)
- MBTPS2 (membrane bound transcription factor peptidase, site 2)
- NUCB1 (nucleobindin 1)
- PFDN2 (prefoldin subunit 2)
- PFDN5 (prefoldin subunit 5)
- PPIA (peptidylprolyl isomerase A)
- PRKCSH (PRKCSH beta subunit of glucosidase II)
- RNF5 (ring finger protein 5)
- RPN1 (ribophorin I)
- SELENOS (selenoprotein S)
- SIL1 (SIL1 nucleotide exchange factor)
- SREBF2 (sterol regulatory element binding transcription factor 2)
- UBE2J2 (ubiquitin conjugating enzyme E2 J2)
- UBXN4 (UBX domain protein 4)
- UFD1 (ubiquitin recognition factor in ER associated degradation 1)
- UGGT1 (UDP-glucose glycoprotein glucosyltransferase 1)
- UGGT2 (UDP-glucose glycoprotein glucosyltransferase 2)
- USP14 (ubiquitin specific peptidase 14)
